# short-chain fatty acid transmembrane transporter activity

Organism: Homo sapiens
Source: Gene Ontology annotations
Aspect: molecular function
Evidence codes: IDA direct assay; IEA electronic annotation; IMP mutant phenotype

Enables the transfer of short-chain fatty acids from one side of a membrane to the other. A short-chain fatty acid has an aliphatic tail containing fewer than 6 carbons.

Genes annotated directly (3):
- SLC22A9 (solute carrier family 22 member 9): enables, IDA PMID:17393504
- SLC5A8 (solute carrier family 5 member 8): enables, IEA
- CD36 (CD36 molecule (CD36 blood group)): enables, IMP (has input butyric acid; occurs in brain microvascular endothelial cell) PMID:21395585

Identifier: GO:0015636
Parent terms: is a fatty acid transmembrane transporter activity
Child terms with annotated genes: propionate transmembrane transporter activity (1)
